microRNA set: mir-4771
Species: Homo sapiens
Database: miEAA, miRBase Family precursor

microRNAs (2):
hsa-mir-4771-1, hsa-mir-4771-2
